short-rib thoracic dysplasia 7 with or without polydactyly
Drosophila melanogaster, Alliance of Genome Resources disease annotations

An asphyxiating thoracic dystrophy that has material basis in homozygous or compound heterozygous mutation in the WDR35 gene on chromosome 2p21.1.

Identifier: DOID:0110090
Synonyms: short rib-polydactyly syndrome 5; short rib-polydactyly syndrome type V; SRPS5; SRTD7
Parent terms: is a asphyxiating thoracic dystrophy; is a autosomal recessive disease; is a digenic disease
Evidence codes: IEA electronic annotation

Associated genes (1):
- Oseg4 (Outer segment 4): implicated via orthology, IEA based on WDR35 (Hsa), Wdr35 (Mmu)
